GO term: heteromeric SMAD protein complex
Species: Drosophila melanogaster
Database: Gene Ontology annotations
Description: A protein complex composed of SMAD family proteins, a transcription factor complex which binds to the promoters of target genes and recruits co-activators and histone acetyltransferases, facilitating transcription. Phosphorylation of the non-SMAD4 subunit(s) enables binding of SMAD4 to form heteromeric complexes that enter the nucleus to initiate gene transcription. DNA-binding specificity is conferred by other transcription factors binding to SMAD complexes. Interactions with coactivators or corepressors modulate their transcriptional activity. Can be heterotrimeric or heterodimeric.
Identifier: GO:0071144
Parent terms: is a SMAD protein complex; is a RNA polymerase II transcription regulator complex
Aspect: cellular component
Evidence codes: IBA biological aspect of ancestor; IDA direct assay; IEA electronic annotation; IPI physical interaction

Genes annotated directly (4):
- Mad (Mothers against dpp): part of, IPI with Med PMID:18588885; IPI with Med PMID:9502724; IDA PMID:9693372; IBA; 1 more
- Med (Medea): part of, IPI with Smox PMID:10320478; IPI with Mad PMID:18588885; IPI with Mad PMID:9502724; IDA PMID:9693372; 2 more
- Dad (Daughters against dpp): part of, IBA
- Smox (Smad on X): part of, IPI with Med PMID:10320478; IPI with Med PMID:9887103; IBA; IEA
